# Epla

Organism: Caenorhabditis elegans
Source: Alliance of Genome Resources curated wild-type expression

embryonic cell

Genes expressed here (10):
- elt-2 (Transcription factor elt-2): (Nematoda Life Stage, immunohistochemistry) PMID:9659934; (Nematoda Life Stage, RNA in situ) PMID:9659934; 1 more
- F22B7.9 (uncharacterized protein): (Nematoda Life Stage, in situ reporter) PMID:7581455
- F53H8.3 (Major facilitator superfamily (MFS) profile domain-containing protein): (Nematoda Life Stage, in situ reporter) PMID:11997343
- hlh-2 (Helix-loop-helix protein hlh-2): (Nematoda Life Stage, immunohistochemistry) PMID:9187144
- med-1 (GATA-type domain-containing protein): (Nematoda Life Stage, in situ reporter) PMID:11463373
- nhr-79 (Nuclear hormone receptor family member nhr-79;Nuclear receptor domain-containing protein): (Nematoda Life Stage, in situ reporter) PMID:11997343
- pha-4 (Defective pharyngeal development protein 4): (Nematoda Life Stage, RNA in situ) PMID:8812130; (Nematoda Life Stage, in situ reporter) PMID:18587405
- rsks-1 (Ribosomal protein S6 kinase beta): (Nematoda Life Stage, in situ reporter) PMID:11997343
- srh-2 (G protein-coupled receptor;Serpentine Receptor, class H): (Nematoda Life Stage, immunohistochemistry) PMID:7781887
- unc-32 (V-type proton ATPase 116 kDa subunit a 1): (Nematoda Life Stage, in situ reporter) PMID:7581455

Identifier: WBbt:0006661
Parent terms: is a E lineage cell; is a embryonic cell
